# D-Lactic acid

Organism: Homo sapiens
Source: DSigDB
Evidence: PubChem bioassay activity

Targets (1):
- ESR1 (estrogen receptor 1): Potency 47.9527 uM
